GOBP_L_LYSINE_TRANSMEMBRANE_TRANSPORT
Mus musculus, MSigDB 2026.2.Mm, GO biological process

L-lysine transmembrane transport

Exact source: GO:1903401

Members (12):
Slc25a2, Slc25a29, Slc7a2, Slc7a3, Slc7a1, Slc7a9, AU018091, Slc66a1, Tmem44, Slc25a15, Slc7a6, Agt
